Relations of Homo sapiens VPS41 in MSigDB transcription factor motif sets, through Pathway Commons

VPS41 has its expression controlled by SREBF1; STAT1.